GO term: peptide deformylase activity
Species: Macaca mulatta
Database: Gene Ontology annotations
Description: Catalysis of the reaction: formyl-L-methionyl peptide + H2O = formate + methionyl peptide.
Identifier: GO:0042586
Parent terms: is a hydrolase activity, acting on carbon-nitrogen (but not peptide) bonds, in linear amides
Aspect: molecular function
Evidence codes: IBA biological aspect of ancestor; IEA electronic annotation

Genes annotated directly (1):
- PDF (peptide deformylase, mitochondrial): enables, IBA; IEA
